Organism: Rattus norvegicus
Source: Rat Genome Database disease ontology annotations
Evidence codes: ISO sequence orthology

Genes annotated directly (1):
- Col2a1 (collagen type II alpha 1 chain): ISO PMID:18523590

Further genes annotated to more specific terms (4):
- RT1-CE13 (RT1 class I, locus CE13)
- Il10 (interleukin 10)
- Il2 (interleukin 2)
- Il6 (interleukin 6)

Disease: chorioretinitis
Inflammation of the choroid in which the sensory retina becomes edematous and opaque. The inflammatory cells and exudate may burst through the sensory retina to cloud the vitreous body.
Identifier: DOID:8886
Synonyms: Chorioretinitides; Choroidoretinitis; Retinochoroiditis
Parent terms: is a choroiditis; is a retinitis
Child terms with annotated genes: birdshot chorioretinopathy (2); Toxoplasma Chorioretinitis (2)
